GO term: cell morphogenesis involved in neuron differentiation
Species: Bos taurus
Database: Gene Ontology annotations
Description: The process in which the structures of a neuron are generated and organized. This process occurs while the initially relatively unspecialized cell is acquiring the specialized features of a neuron.
Identifier: GO:0048667
Synonyms: neuron morphogenesis involved in differentiation
Parent terms: is a cell morphogenesis; part of neuron development
Child terms with annotated genes: auditory receptor cell morphogenesis (5); axonogenesis (152); photoreceptor cell morphogenesis (3); dendrite morphogenesis (18); vestibular receptor cell morphogenesis (1)
Aspect: biological process
Evidence codes: IBA biological aspect of ancestor; IEA electronic annotation; ISS sequence or structural similarity

Genes annotated directly (3):
- TAOK2 (TAO kinase 2): involved in, IEA
- RB1 (RB transcriptional corepressor 1): involved in, IBA
- TBCD (tubulin folding cofactor D): involved in, ISS

Further genes annotated to more specific terms (175):
PTK7, DOCK10, IGSF9, WNT5A, DAG1, SLITRK2, NRP1, NPTN, PLXNA4, TMEM216, EPHA3, NTN3, LAMC3, NEFH, NRP2, PLPPR4, ROBO1, TMEM106B, LLGL1, MAPK8IP2, DCC, LAMC1, A0AAF6ZA83, EFNB2, SLITRK3,
TENM1, EPHB3, MEF2A, NCAM1, ARK2C, ATL1, MAP6, EPHB2, FNDC1, ULK1, SEMA6D, NTRK1, SMO, EPHB6, TUBB3, PPP1R8, NFIB, EFNB3, B4GALT6, SEMA3C, EFNA1, TPRN, PALLD, SEMA3G, ZNF365,
ROBO2, USP33, EPHA4, WHRN, SEMA3B, TENM3, EDNRA, NTNG1, EDN1, EFNA5, CDHR1, RIC1, CDH23, CNTNAP1, SMN2, SLIT1, RAB8A, PTPRO, SEMA6C, SCN11A, CELSR1, WASL, PTPRJ, CFAP418, SEMA4A,
SLITRK1, SOD1, GAP43, NPTX1, ALCAM, PLS1, PRICKLE1, CELSR3, LOC112445824, SPTBN4, EDN2, RAB3A, SPAST, CCK, PAFAH1B1, CDK5, CNTN5, ARHGEF25, LAMB2, SEMA5A, SEMA3E, LAMA1, CYFIP1, FLRT3, STXBP1,
ZDHHC17, COBL, PTN, GFRA3, SSNA1, SLITRK5, KIFBP, CDC42, LAMB4, ARHGAP35, MAP2, ACTL8, VANGL2, STK11, PLXNA3, EFNA3, MAP1A, UNC5D, EPHA7, RTN4RL1, CNTN4, SHANK1, L1CAM, CTNND2, NTN1,
ROBO3, ACTB, EPHA10, CDK5R1, LAMB3, SEMA4D, TRIM46, SEMA6B, RAC1, NEXN, AFG3L2, S100B, ACTG1, DSCAM, C5H12orf57, CHN1, DRAXIN, FAT4, CNTN6, MAP1B, NEO1, MYOT, MYO3B, NELL2, SLITRK6,
MEGF9, POU4F2, SEMA3A, ACTBL2, FOXB1, DLG4, CSF1R, SDC2, SLITRK4, NTN5, SEMA5B, CNTN1, SLIT2, SEMA4B, ADAM17, LAMB1, ABITRAM, EPHB1, SEMA6A, CDK5R2, EPHA8, PTPRM, BLOC1S6, MAP1S, LHX9
